Set: acetyl-CoA metabolic process (GO:0006084)
Species: Caenorhabditis elegans
Database: WormEnrichr library GO Biological Process GeneRIF Predicted zscore
Set type: genes predicted for the term from their co-expression with genes already linked to it

Genes (200):
aagr-1 aagr-2 abhd-3.2 AC3.5 acdh-9 acds-10 acl-7 aco-1 acs-14 acs-5 act-5 adah-1 adk-1 ads-1 adt-2 alh-12 alh-9 ampd-1 anmt-2 apy-1 aqp-7 asb-2 asg-2 asp-2 asp-5
atn-1 B0303.11 bas-1 bcat-1 bckd-1B best-14 bgal-2 C05D12.3 C05D2.8 C18B2.5 C23H3.2 C26B9.5 C31H5.6 C33D9.3 C45E5.1 C46G7.2 C49A9.3 cah-3 cah-4 catp-7 cept-1 cgr-1 clec-1 clec-160 clec-56
cnnm-2 cpz-2 csq-1 ctl-2 ctsa-3.1 D1054.8 daf-22 dct-6 del-6 dhcr-24 dhs-2 dhs-28 dhs-3 dpyd-1 elo-1 elo-2 enpp-1 ent-7 eppl-1 exc-15 F09B12.3 F09E5.3 F32D8.12 F35C8.5 F46H5.7
F49E2.2 F55A11.6 F56F10.1 far-8 fard-1 fat-2 fat-4 fat-6 fbxa-72 fshr-1 gas-1 gba-1 gcp-2.1 gcst-1 ges-1 glt-1 got-1.2 gpd-2 gst-27 gta-1 H06H21.8 haao-1 haf-4 haf-9 hmit-1.3
hpd-1 hphd-1 hpo-34 hpo-8 idhb-1 idhg-2 ifb-2 ipla-7 K07E3.4 K09E2.3 K09G1.1 K11D9.3 K12H4.7 kmo-1 kola-5 kynu-1 lbp-6 ldp-1 lys-8 mboa-3 mct-3 mfsc-1 mthf-1 mxl-3 ndg-4
nep-22 nhr-68 nhr-8 nhx-2 nkb-3 nrfl-1 nspg-13 papl-1 pcp-1 pcp-3 pept-1 pgm-2 pgp-3 pho-1 pmp-2 pmp-5 pmt-2 ptr-13 ptr-24 pxmp-4 R07E3.1 R09H10.5 R10H10.3 ras-2 rhr-1
rskn-2 scav-1 sgk-1 slc-36.2 sma-10 smp-2 spig-11 spp-10 sptl-1 srdh-1 str-176 strt-10 T08B1.1 T09B4.8 T10B5.7 T12B3.3 T21C9.6 T21H3.1 T28F3.8 tdo-2 tmbi-4 tmem-135 tre-3 ttr-18 ttr-46
tyr-1 tyr-4 ucr-2.1 ucr-2.2 ugt-58 vha-1 vha-15 vha-16 vha-20 vha-6 Y11D7A.3 Y32F6A.4 Y43C5A.2 Y43F8C.13 Y49E10.16 Y54F10AM.8 Y7A5A.1 zip-3 zipt-2.1 ZK1320.3 ZK1321.4 ZK228.4 ZK593.3 ZK809.8 zmp-4
